Organism: Homo sapiens
Source: GenCC gene-disease validity submissions

Genes (1):
- PLEC (plectin): strong (autosomal dominant, Genomics England PanelApp); strong (autosomal dominant, Labcorp Genetics (formerly Invitae)) PMID:11851880 PMID:22854623; supportive (autosomal dominant, Orphanet) PMID:11851880; strong (autosomal dominant, PanelApp Australia) PMID:22144912

Disease: epidermolysis bullosa simplex 5A, Ogna type
Identifier: MONDO:0007555
